Organism: Homo sapiens
Source: Orphanet rare diseases and associated genes

Associated genes (1):
- CAT (catalase): disease-causing germline mutation(s), PMID:11001624

Disease: Acatalasemia
A rare inborn error of metabolism characterized by a deficiency in erythrocyte catalase, an enzyme responsible for the breakdown of hydrogen peroxide. The disorder is usually asymptomatic but may be associated with oral ulcerations and gangrene, or diabetes mellitus and atherosclerosis in certain populations.
Identifier: ORPHA:926
Parent terms: is a Disorder of peroxisomal alpha-, beta- and omega-oxidation
